# contact

Organism: Homo sapiens
Source: Harmonizome dataset GeneRIF Biological Term Annotations
Set type: biological term
Association: gene-biological term associations from literature-supported statements describing functions of genes
Measurement: association by literature curation

Genes (316):
TGFB1, CP, PRKCQ, BCHE, HSP90AA1, EGF, RPA1, WDR33, MMP2, RBBP4, CUL3, ELN, YAP1, CHEK2, TFPI, AREG, PTPN11, VIM, CD47, CD2AP, CDON, CLDN1, MICA, PPM1L, ITGB3,
RELA, PLK1, MPO, NF2, IL1A, WASHC1, ADM, CPSF4, EPHA4, PRKCE, PAEP, TGFBRAP1, KIR3DL2, FLG, NECTIN4, CD4, PRKN, CERT1, INS, NR0B2, DSG1, HBB, RHOA, MIR125B1, F2R,
RAP1B, CAV1, STIM1, CNR1, C8A, MAP3K14, TLR9, CTLA4, NPSR1, FRMD5, CXCR3, CYP27B1, CYP2C8, CD40LG, BMPR1A, ACTN4, GP1BA, BMI1, PADI2, SLC5A5, ITGB6, TNKS, SCRIB, DSG3, EFNB1,
GJA5, BCL11B, EIF4EBP1, NCF1, IL17A, CLU, ADGRA2, SPP1, NFKB1, IL18, F2, ARF1, MAPT, KCNE2, NDC80, LGALS1, NET1, AGTR1, HMGB1, PTPN6, F12, CCL5, CD59, RASSF5, CRISP3,
PKP2, NR5A2, LHCGR, IL15, IL2RA, DSP, FASLG, MAPK14, FAS, PIK3CG, CTSZ, PROZ, CCL27, CTNNA1, DEFB103B, ACE, BMP2, ICAM1, CSF2, ADORA2B, PIK3R2, ABCB1, HTR2A, ITGAL, CD2,
NCR1, IL16, RAPH1, TRAF3, STAT3, TAC1, PKM, TLR2, SH2B2, MMP3, ZFPM1, MAPK7, SPN, SERPINF1, LACRT, KLHL22, CDK2AP1, F10, CSK, F9, MIRLET7C, VAC14, IL9, PTPN1, MAP2K5,
JUND, PIKFYVE, GJA1, LCE3B, MIF, ACTA1, IL10, TNFRSF11B, TNF, IL22, VPREB1, ITGB1, LCE3C, SERPINA10, CTCF, PTEN, APC, CTNNB1, PRNP, ACHE, FN1, KLRK1, SLBP, PKN1, HP,
RAC1, CXCL8, CDH1, CD44, EXOC3, ITK, TGFBR3, LCP2, SNAI1, RORC, LTF, IKBKB, ERBB3, CEACAM3, CASP3, CEACAM1, S100A7, KCNQ1, TRIP6, PICK1, IL1RN, LGALS3, MUC1, HTR1A, APOA1,
HLA-A, GDF15, MCAM, IDO1, TNC, EGFR, ACYP2, MIR17HG, F7, THRB, GRB14, BCL2L1, CDH2, IL2, ORAI1, SLC16A7, CHRNA7, C8G, PNPLA2, IL1B, NR1I3, IFNG, FERMT3, NGFR, PDYN,
CACNA1B, TP53, CLDN4, SORBS2, PAK1, CXCR4, VEGFA, STAG2, CADM3, VDAC1, KIR2DS4, GBF1, CHGA, HIF1A, VWF, PLAAT3, PDCD6IP, MAPK8, CXCL12, WNT1, CFH, CCL3, ACBD3, APP, RAP1A,
ERBB2, FUBP1, TRIO, CCR2, CCL19, WAS, NFKB2, TNFSF10, MAGI1, NAT2, TNFSF11, CXCL10, CCL17, C1QBP, AFDN, CYGB, CNTFR, PTPRC, NGB, CCL22, MARCHF2, IRF9, CCL2, CD163, ACTG1,
ACE2, DLG1, TLR4, CTNND1, IL33, CD40, SLC6A4, CD151, ESYT2, MIR99A, FIG4, FOXP3, ADORA3, ASIC1, IL18BP, AZU1, CDKN1B, MET, HSPA1A, NME1, DLG5, FYN, ESR1, YWHAQ, PADI4,
CDHR2, PGK1, ITGA2B, CD9, CD58, ERBB4, GNAI3, TPO, CLCF1, RACK1, ITGAV, CGB3, ZBTB33, PTGDS, RAPGEF1, RB1
